Organism: Mus musculus
Source: miEAA, GO Annotations indirect mature

microRNAs (176):
mmu-miR-5127, mmu-miR-344d-3p, mmu-miR-680, mmu-miR-466n-3p, mmu-miR-6927-3p, mmu-miR-7b-5p, mmu-miR-18a-5p, mmu-miR-181a-5p, mmu-miR-669f-3p, mmu-miR-466a-5p, mmu-miR-20a-5p, mmu-miR-34b-5p, mmu-miR-683, mmu-miR-137-3p, mmu-miR-101b-3p, mmu-miR-465c-5p, mmu-miR-466i-3p, mmu-miR-7042-3p, mmu-miR-302a-3p, mmu-miR-7233-3p, mmu-miR-34c-5p, mmu-miR-6945-3p, mmu-miR-3065-5p, mmu-miR-1198-5p, mmu-miR-3572-3p,
mmu-miR-451a, mmu-miR-5125, mmu-miR-148a-3p, mmu-miR-590-3p, mmu-miR-7035-3p, mmu-miR-5119, mmu-miR-200c-3p, mmu-miR-511-3p, mmu-miR-466h-3p, mmu-miR-709, mmu-miR-127-3p, mmu-miR-582-5p, mmu-miR-126a-5p, mmu-miR-466d-5p, mmu-miR-3473a, mmu-miR-27a-3p, mmu-miR-26b-5p, mmu-miR-465b-5p, mmu-miR-101a-3p, mmu-miR-344e-3p, mmu-miR-425-5p, mmu-miR-122-5p, mmu-miR-23b-3p, mmu-miR-200a-3p, mmu-miR-450b-5p,
mmu-miR-5135, mmu-miR-875-5p, mmu-miR-297b-3p, mmu-miR-467g, mmu-miR-92a-3p, mmu-miR-30c-5p, mmu-miR-3102-3p, mmu-miR-222-3p, mmu-miR-182-5p, mmu-miR-302b-3p, mmu-miR-326-3p, mmu-miR-3109-3p, mmu-miR-149-5p, mmu-miR-125b-1-3p, mmu-miR-342-3p, mmu-miR-9-5p, mmu-miR-758-3p, mmu-miR-129-1-3p, mmu-miR-146a-5p, mmu-miR-150-5p, mmu-miR-105, mmu-miR-467f, mmu-miR-223-3p, mmu-let-7b-5p, mmu-miR-3084-3p,
mmu-miR-434-3p, mmu-miR-429-3p, mmu-miR-3089-5p, mmu-miR-323-3p, mmu-miR-129-2-3p, mmu-miR-1b-5p, mmu-miR-34a-5p, mmu-miR-210-3p, mmu-miR-27b-3p, mmu-miR-351-5p, mmu-miR-362-5p, mmu-miR-15a-5p, mmu-miR-185-5p, mmu-miR-449a-5p, mmu-miR-466o-3p, mmu-miR-26a-5p, mmu-miR-126a-3p, mmu-miR-466d-3p, mmu-miR-344f-5p, mmu-miR-329-3p, mmu-miR-148b-3p, mmu-miR-152-3p, mmu-miR-217-5p, mmu-miR-129-5p, mmu-miR-7013-3p,
mmu-miR-7648-5p, mmu-miR-302d-3p, mmu-miR-466a-3p, mmu-miR-181d-5p, mmu-miR-1960, mmu-miR-1187, mmu-miR-3067-5p, mmu-miR-291a-3p, mmu-miR-34b-3p, mmu-miR-466p-3p, mmu-miR-669n, mmu-miR-466q, mmu-miR-541-5p, mmu-miR-361-5p, mmu-miR-144-3p, mmu-miR-882, mmu-miR-377-3p, mmu-miR-466l-3p, mmu-miR-5104, mmu-miR-203-5p, mmu-miR-24-3p, mmu-miR-155-5p, mmu-miR-125a-5p, mmu-miR-340-5p, mmu-miR-1195,
mmu-miR-128-3p, mmu-miR-466k, mmu-miR-216a-5p, mmu-miR-6951-5p, mmu-miR-690, mmu-miR-214-3p, mmu-miR-384-3p, mmu-miR-294-3p, mmu-miR-671-3p, mmu-miR-466b-3p, mmu-miR-669m-3p, mmu-miR-125b-5p, mmu-miR-3108-5p, mmu-miR-335-3p, mmu-miR-2861, mmu-miR-466e-5p, mmu-miR-1943-5p, mmu-miR-1a-3p, mmu-miR-362-3p, mmu-miR-410-3p, mmu-miR-669c-3p, mmu-miR-5116, mmu-miR-7026-5p, mmu-miR-466e-3p, mmu-miR-19b-3p,
mmu-miR-466c-3p, mmu-miR-1929-5p, mmu-miR-465a-5p, mmu-miR-23a-3p, mmu-miR-205-5p, mmu-miR-466m-3p, mmu-miR-5101, mmu-miR-17-5p, mmu-miR-324-3p, mmu-miR-295-3p, mmu-miR-7217-5p, mmu-miR-136-5p, mmu-miR-466i-5p, mmu-miR-466p-5p, mmu-miR-466l-5p, mmu-miR-452-5p, mmu-miR-5113, mmu-miR-466f-3p, mmu-miR-1199-5p, mmu-miR-712-5p, mmu-miR-218-5p, mmu-miR-3101-5p, mmu-miR-3082-3p, mmu-miR-199a-3p, mmu-miR-208a-5p,
mmu-miR-200b-3p

microRNA set: transcription corepressor binding (GO:0001222)
